Organism: Canis lupus familiaris
Source: Gene Ontology annotations
Aspect: molecular function
Evidence codes: IEA electronic annotation

Genes annotated directly (1):
- TXNRD1 (thioredoxin reductase 1): enables, IEA

GO term: NADPH peroxidase activity
Catalysis of the reaction: H2O2 + H+ + NADPH = 2 H2O + NADP+.
Identifier: GO:0050137
Parent terms: is a peroxidase activity
